Gene set: SMEK2
Species: Homo sapiens
Database: Enrichr library BioPlex 2017
Set type: proteins that physically interact with the named protein or belong to its complex
Resource: http://bioplex.hms.harvard.edu/

Genes (12):
COMTD1 PMPCB PPP4R2 CRAMP1 TAFA3 PPP4R3A CCDC6 ZNF785 ALDH3A2 BNIP3 SPATA1 PNKD
